Organism: Drosophila melanogaster
Source: FlyBase phenotype annotations (phenotypic class, or the anatomical structure affected)

Genes whose perturbation gives this phenotype (1):
- Ir56b (Ionotropic receptor 56b): Ir56b<1.CRISPR> PMID:35294865

Phenotype: prothoracic leg tarsal taste bristle 5s
Short taste bristle of tarsal segment 5 of the prothoracic leg. It is located proximal to bristle 5v on the ventral tarsal segment 5. One is found on the medial side of the leg and one on the lateral side. It responds to the widest array of tastants of any prothoracic leg taste bristle present in the female, including sugars, bitter compounds and amino acids.
Identifier: FBbt:00048186
Parent terms: is a prothoracic leg tarsal taste bristle; part of tarsal segment 5
